Organism: Homo sapiens
Source: miEAA, miRBase Seed family mature

microRNAs (1):
- hsa-miR-939-3p

microRNA set: CCUGGGC
